Organism: Homo sapiens
Source: Gene Ontology annotations
Aspect: biological process
Evidence codes: IEA electronic annotation; ISS sequence or structural similarity

Genes annotated directly (5):
- BAP1 (BRCA1 associated deubiquitinase 1): involved in, IEA
- CEACAM1 (CEA cell adhesion molecule 1): involved in, ISS
- FLT3 (fms related receptor tyrosine kinase 3): involved in, ISS
- GSTP1 (glutathione S-transferase pi 1): involved in, ISS
- NR4A3 (nuclear receptor subfamily 4 group A member 3): involved in, ISS; IEA

GO term: common myeloid progenitor cell proliferation
The multiplication or reproduction of common myeloid progenitor cells, resulting in the expansion of a cell population. A common myeloid progenitor cell is a progenitor cell committed to the myeloid lineage.
Identifier: GO:0035726
Parent terms: is a cell population proliferation
